# retinal disease

Organism: Caenorhabditis elegans
Source: Alliance of Genome Resources disease annotations
Further genes annotated only to more specific terms: 388
Evidence codes: IEA electronic annotation

An eye disease that is located in the retina.

Associated genes (52):
- gln-6 (glutamine synthetase): marker via orthology, IEA based on Glul (Rno)
- srp-2 (Serpin domain-containing protein): marker via orthology, IEA based on SERPINE1 (Hsa)
- gln-3 (Glutamine synthetase;glutamine synthetase): marker via orthology, IEA based on Glul (Rno)
- sro-1 (G-protein coupled receptors family 1 profile domain-containing protein): implicated via orthology, IEA based on ninaE (Dme)
- psd-1 (Phosphatidylserine decarboxylase beta chain): implicated via orthology, IEA based on Pisd (Dme)
- ifa-3 (Intermediate filament protein ifa-3): marker via orthology, IEA based on Gfap (Rno)
- hsp-12.3 (SHSP domain-containing protein): implicated via orthology, IEA based on Hspb1 (Rno)
- xdh-1 (xanthine dehydrogenase): implicated via orthology, IEA based on Xdh (Rno)
- asp-7 (Peptidase A1 domain-containing protein): implicated via orthology, IEA based on Ren (Rno)
- ZK1128.7 (SHSP domain-containing protein): implicated via orthology, IEA based on Hspb1 (Rno)
- hsp-12.1 (SHSP domain-containing protein): implicated via orthology, IEA based on Hspb1 (Rno)
- hsp-25 (SHSP domain-containing protein): implicated via orthology, IEA based on Hspb1 (Rno)
- qui-1 (Protein qui-1): implicated via orthology, IEA based on Apaf1 (Rno)
- ppt-1 (Palmitoyl-protein thioesterase 1): implicated via orthology, IEA based on Ppt1 (Dme)
- F15E6.6 (Xanthine dehydrogenase): implicated via orthology, IEA based on Xdh (Rno)
- lrp-2 (EGF-like domain-containing protein): marker via orthology, IEA based on Lrp1 (Rno)
- gln-5 (glutamine synthetase): marker via orthology, IEA based on Glul (Rno)
- cept-2 (diacylglycerol cholinephosphotransferase): implicated via orthology, IEA based on bbc (Dme)
- grk-1 (G protein-coupled receptor kinase 1): marker via orthology, IEA based on Grk1 (Rno)
- sek-6 (mitogen-activated protein kinase kinase): marker via orthology, IEA based on Map2k4 (Rno)
- ctl-3 (Catalase): marker via orthology, IEA based on Cat (Rno)
- ubh-3 (Ubiquitin carboxyl-terminal hydrolase): marker via orthology, IEA based on Uchl1 (Rno)
- gln-2 (putative glutamine synthetase): marker via orthology, IEA based on Glul (Rno)
- ced-3 (Cell death protein 3 subunit p17): marker via orthology, IEA based on Casp3 (Rno), Casp7 (Rno)
- asp-17 (Aspartic protease 17): implicated via orthology, IEA based on Ren (Rno)
- ubh-1 (Ubiquitin carboxyl-terminal hydrolase): marker via orthology, IEA based on Uchl1 (Rno)
- gln-1 (glutamine synthetase): marker via orthology, IEA based on Glul (Rno)
- ced-9 (Apoptosis regulator ced-9): marker via orthology, IEA based on Bcl2l1 (Rno) | implicated via orthology, IEA based on Bcl2 (Rno)
- hsp-12.2 (Heat shock protein Hsp-12.2): implicated via orthology, IEA based on Hspb1 (Rno)
- cept-1 (diacylglycerol cholinephosphotransferase): implicated via orthology, IEA based on bbc (Dme)
- vab-1 (Ephrin receptor 1): implicated via orthology, IEA based on Epha2 (Rno)
- ifa-1 (Intermediate filament protein A;Intermediate filament protein ifa-1): marker via orthology, IEA based on Gfap (Rno)
- frh-1 (Frataxin, mitochondrial): implicated via orthology, IEA based on FXN (Hsa)
- sek-1 (Dual specificity mitogen-activated protein kinase kinase sek-1): implicated via orthology, IEA based on Map2k3 (Rno)
- asp-15 (Peptidase A1 domain-containing protein): implicated via orthology, IEA based on Ren (Rno)
- eat-3 (Dynamin-like GTPase OPA1, mitochondrial): marker via orthology, IEA based on Opa1 (Rno)
- crb-1 (uncharacterized protein): implicated via orthology, IEA based on crb (Dme)
- sta-1 (Signal transducer and activator of transcription 1): implicated via orthology, IEA based on Stat3 (Rno)
- srp-8 (Serpin domain-containing protein): marker via orthology, IEA based on SERPINE1 (Hsa)
- ctl-2 (Peroxisomal catalase 1): marker via orthology, IEA based on Cat (Rno)
- hmg-1.2 (High mobility group protein 1.2): implicated via orthology, IEA based on Hmgb1 (Rno)
- ctl-1 (Catalase-2): marker via orthology, IEA based on Cat (Rno)
- sod-3 (Superoxide dismutase): marker via orthology, IEA based on Sod2 (Rno) | implicated via orthology, IEA based on SOD2 (Hsa)
- asp-4 (Aspartic protease 4): implicated via orthology, IEA based on Ren (Rno)
- let-756 (Protein let-756): implicated via orthology, IEA based on FGF2 (Hsa) | marker via orthology, IEA based on Fgf2 (Rno)
- irk-3 (IRK_C domain-containing protein;Inward rectifier potassium channel C-terminal domain-containing protein): marker via orthology, IEA based on Kcnj10 (Rno)
- mkk-4 (MAP kinase kinase mkk-4): marker via orthology, IEA based on Map2k4 (Rno)
- sod-2 (Superoxide dismutase): marker via orthology, IEA based on Sod2 (Rno) | implicated via orthology, IEA based on SOD2 (Hsa)
- spat-3 (E3 ubiquitin-protein ligase RING2 homolog spat-3): marker via orthology, IEA based on Rnf2 (Rno)
- egl-8 (1-phosphatidylinositol 4,5-bisphosphate phosphodiesterase;1-phosphatidylinositol 4,5-bisphosphate phosphodiesterase beta egl-8;Phosphoinositide phospholipase C): implicated via orthology, IEA based on norpA (Dme)
- ubh-2 (Ubiquitin carboxyl-terminal hydrolase): marker via orthology, IEA based on Uchl1 (Rno)
- gad-3 (putative aldehyde oxidase gad-3): implicated via orthology, IEA based on Xdh (Rno)

Identifier: DOID:5679
Synonyms: retinal diseases; RETINAL DISORDER; RETINAL DISORDERS
Parent terms: is a eye disease
Child terms with annotated genes: bradyopsia (1); Aland Island eye disease (1); bestrophinopathy (13); Bietti crystalline corneoretinal dystrophy (7); cone dystrophy (5); foveal hypoplasia 1 (1); retinal dystrophy with leukodystrophy (3); retinal arterial tortuosity (1); retinal vasculopathy with cerebral leukodystrophy (1); distal arthrogryposis type 5 (1); familial benign fleck retina (1); fundus albipunctatus (2); retinopathy of prematurity (24); Leber congenital amaurosis (37); retinal vascular disease (99); retinitis (2); retinal detachment (7); retinal edema (6); retinal degeneration (282); night blindness (29); Retinal Hemorrhage (1); Retinal Neoplasms (3); Retinal Dysplasia (1); neovascular inflammatory vitreoretinopathy (5)
